microRNA set: AC018642.1
Species: Homo sapiens
Database: miEAA, NPInter mature

microRNAs (1):
- hsa-miR-106a-3p
